Organism: Candidozyma auris
Source: Gene Ontology annotations
Aspect: molecular function
Evidence codes: IEA electronic annotation

Genes annotated directly (1):
- CJI97_005564: enables, IEA

GO term: tRNA (cytidine-N5)-methyltransferase activity
Catalysis of the reaction: a cytidine in tRNA + S-adenosyl-L-methionine = a 5-methylcytidine in tRNA + S-adenosyl-L-homocysteine + H+. This modification can occur on several residues, including cytidine(34), cytidine(40), cytidine(48), and cytidine(49).
Identifier: GO:0016428
Synonyms: tRNA (cytidine-5-)-methyltransferase activity; tRNA (cytosine-5-)-methyltransferase activity
Parent terms: is a tRNA (cytidine) methyltransferase activity
